# Carcinoma thyroid papillary

Organism: Homo sapiens
Source: miEAA, MNDR precursor

microRNAs (11):
hsa-mir-146b, hsa-mir-155, hsa-mir-181a-2, hsa-mir-21, hsa-mir-221, hsa-mir-222, hsa-mir-26a-1, hsa-mir-34a, hsa-mir-375, hsa-mir-551b, hsa-mir-99b
